Set: tubulin binding (GO:0015631)
Species: Danio rerio
Database: FishEnrichr library GO Molecular Function 2018
Set type: genes annotated to a Gene Ontology molecular function

Genes (172):
agbl5, agtpbp1, apc, arl3b, b9d2, bccip, brca2, camsap1b, ccdc69, ccdc88aa, ccdc88b, ccdc88c, ccsapb, cenpe, cep57l1, cetn2, cetn3, cetn4, cfap157, cpap, dnal1, dnm1a, dnm1b, dnm1l, dnm2a,
dnm3a, efcab11, eml1, eml2, eml3, fcho1, fcho2, gapdh, hook1, hook2, ift74, ift81, kif11, kif13a, kif13ba, kif13bb, kif14, kif15, kif16ba, kif16bb, kif17, kif18a, kif19, kif1aa, kif1ab,
kif1b, kif1c, kif20a, kif20ba, kif20bb, kif21a, kif21b, kif22, kif23, kif25, kif26aa, kif26ab, kif26ba, kif26bb, kif2a, kif2c, kif3a, kif3b, kif3cb, kif4, kif5aa, kif5ab, kif5ba, kif5bb, kif5c,
kif6, kif7, kifc1, kifc3, LOC100001114, LOC793338, lrrc23, lrrcc1, lrriq1, map1aa, map1ab, map1b, map1lc3a, map1lc3b, map1lc3c, map1lc3cl, map1sa, map1sb, map2, map4l, map6a, map6b, mapre1a, mapre1b, mapre2,
mapre3a, mapre3b, maptb, mtcl1, mtcl3a, mtus1a, mtus1b, mtus2a, mxa, mxb, mxc, mxd, mxe, mxf, mxg, nde1, ndel1a, ndel1b, nusap1, opa1, ppp1r42, saxo2, saxo6, sb:cb449, sgip1a,
sgip1b, si:busm1-105l16, si:ch1073-266p11, si:ch1073-365p7, si:ch211-153a8, si:ch211-163b2, si:ch211-257p13, si:ch211-51a19, si:ch211-63b16, si:ch73-375g18, si:dkey-103d23, si:dkey-1f12, si:dkey-207l24, si:dkey-21o22, si:dkey-26i13, si:dkey-32e23, si:dkey-88n24, si:dkey-96l17, si:dkeyp-110c12, ska1, ska2, spast, stard9, stmn1a, stmn1b,
stmn2a, stmn2b, stmn3, stmn4, stmn4l, stmnd1, tbcd, tcp10, tppp2, tppp3, ttll6, tubgcp2, tubgcp3, tubgcp4, tubgcp5, uxt, vbp1, washc1, zgc:174719, zgc:56231, znf207a, znf207b
